# Peptidase S9

Organism: Homo sapiens
Source: Enrichr library Pfam Domains 2019
Set type: genes whose proteins contain a domain or belong to a family
Resource: https://pfam.xfam.org/

Genes (9):
PREP, APEH, DPP6, DPP8, FAP, DPP10, DPP4, PREPL, DPP9
